positive regulation of mRNA splicing, via spliceosome
Macaca mulatta, Gene Ontology annotations

Any process that activates or increases the rate or extent of mRNA splicing via a spliceosomal mechanism.

Identifier: GO:0048026
Synonyms: positive regulation of nuclear mRNA splicing, via spliceosome; up regulation of nuclear mRNA splicing, via spliceosome; up-regulation of nuclear mRNA splicing, via spliceosome; upregulation of nuclear mRNA splicing, via spliceosome
Parent terms: is a positive regulation of RNA splicing; is a regulation of mRNA splicing, via spliceosome; is a positive regulation of mRNA processing
Regulates: positively regulates mRNA splicing, via spliceosome
Aspect: biological process
Evidence codes: IEA electronic annotation

Genes annotated directly: involved in, IEA (9):
- CELF3 (CUGBP Elav-like family member 3)
- CELF4 (CUGBP Elav-like family member 4)
- NCBP1 (nuclear cap binding protein subunit 1)
- NUP98 (nucleoporin 98 and 96 precursor)
- PRDX6 (peroxiredoxin 6)
- RPS6KB1 (ribosomal protein S6 kinase B1)
- SNW1 (SNW domain containing 1)
- THRAP3 (thyroid hormone receptor associated protein 3)
- TRA2B (transformer 2 beta homolog)
